# abnormal cell cycle arrest in mitotic S phase

Organism: Schizosaccharomyces pombe
Source: PomBase single-locus phenotype annotations

A cellular process phenotype in which progression through the mitotic cell cycle is abnormally arrested in S phase.

Genes whose perturbation gives this phenotype (17):
- orc5 (origin recognition complex subunit Orc5): orc5-H30 (unknown, Not assayed or wild type, Flow cytometry data) PMID:16371652
- pcn1 (DNA polymerase delta processivity factor): pcn1::ura4+ (disruption, Null, Flow cytometry data) PMID:1361173
- tel2 (TTT co-chaperone complex LRR repeat subunit Tel2): tel2+ (wild_type, Knockdown, Western blot assay) PMID:17189249
- cdc18 (MCM loader): cdc18-DEAD (amino_acid_mutation, Not assayed or wild type, Flow cytometry data) PMID:10101168; cdc18-47 (amino_acid_mutation, Not assayed or wild type, gel electrophoresis) PMID:11030343; cdc18-ts1 (amino_acid_mutation, Not assayed or wild type, gel electrophoresis) PMID:11030343; 7 more
- pol1 (DNA-directed DNA polymerase alpha catalytic subunit POL1): pol1-5 (unknown, Not assayed or wild type, Flow cytometry data) PMID:8537450; pol1-1 (unknown, Not assayed or wild type, Flow cytometry data) PMID:8537450; pol1-6 (unknown, Not assayed or wild type, Flow cytometry data) PMID:8537450; 5 more
- cdc6 (DNA-directed DNA polymerase delta Cdc6): cdc6-ts3 (amino_acid_mutation, Not assayed or wild type, Flow cytometry data) PMID:8367300; cdc6-ts3 (amino_acid_mutation, Not assayed or wild type, Flow cytometry data) PMID:7700230; cdc6-ts1 (amino_acid_mutation, Not assayed or wild type, Flow cytometry data) PMID:8367300; 3 more
- rfc1 (DNA replication factor C complex subunit Rfc1): rfc1-44 (amino_acid_insertion, Not assayed or wild type, gel electrophoresis) PMID:16040599
- mcm6 (MCM DNA helicase complex subunit Mcm6): mis5-268 (unknown, Flow cytometry data) PMID:7865880
- cdc24 (DNA replication protein Cdc24): cdc24-G1 (nucleotide_mutation, Not assayed or wild type, gel electrophoresis) PMID:9649516; cdc24-M38 (partial_amino_acid_deletion, Not assayed or wild type, Flow cytometry data) PMID:9891039; cdc24-M38 (partial_amino_acid_deletion, Not assayed or wild type, gel electrophoresis) PMID:9649516
- cdc23 (MCM-associated protein Mcm10): cdc23-tstd (fusion_or_chimera, Knockdown, Flow cytometry data) PMID:12972571; cdc23-S424::TEV (fusion_or_chimera, Not assayed or wild type, Flow cytometry data) PMID:15941470
- mcm4 (MCM DNA helicase complex subunit Mcm4): mcm4-tstd (fusion_or_chimera, Not assayed or wild type, microscopy) PMID:18180284
- spb70 (DNA-directed DNA polymerase alpha subunit Spb70): spb70-U13 (unknown, Not assayed or wild type, Flow cytometry data) PMID:15314153; spb70-U01 (amino_acid_mutation, Not assayed or wild type, Flow cytometry data) PMID:15314153; spb70-U12 (amino_acid_mutation, Not assayed or wild type, Flow cytometry data) PMID:15314153; 6 more
- orc2 (origin recognition complex subunit Orc2): orp2-2 (unknown, Not assayed or wild type, Flow cytometry data) PMID:10655214
- cdc20 (DNA polymerase epsilon catalytic subunit Cdc20): cdc20-M10 (unknown, Not assayed or wild type, Flow cytometry data) PMID:7700230
- mis4 (adherin Mis4): mis4-242 (amino_acid_mutation, Not assayed or wild type, microscopy) PMID:9808627
- cnd2 (condensin complex non-SMC subunit Cnd2): cnd2-1 (amino_acid_mutation, Not assayed or wild type, microscopy) PMID:12000964; cnd2-1 (amino_acid_mutation, Not assayed or wild type, Other) PMID:12000964
- spp1 (DNA primase catalytic subunit Spp1): spp1-14 (unknown, Not assayed or wild type, Flow cytometry data) PMID:11160827; spp1-4 (unknown, Not assayed or wild type, Flow cytometry data) PMID:11160827; spp1-21 (unknown, Not assayed or wild type, Flow cytometry data) PMID:11160827

Identifier: FYPO:0000611
Synonyms: abnormal cell cycle arrest in mitotic S phase during vegetative growth; abnormal cell cycle arrest in S phase during mitotic cell cycle; abnormal mitotic cell cycle arrest in S phase; abnormal mitotic cell cycle arrest with incompletely replicated DNA
Parent terms: is a abnormal cell cycle arrest in mitotic interphase
